astrocyte cell migration
Mus musculus, Gene Ontology annotations

The orderly movement of an astrocyte, a class of large neuroglial (macroglial) cells in the central nervous system, the largest and most numerous neuroglial cells in the brain and spinal cord.

Identifier: GO:0043615
Synonyms: astrocyte migration; astrocytic glial cell migration
Parent terms: is a glial cell migration
Aspect: biological process
Evidence codes: IDA direct assay; IEA electronic annotation; IMP mutant phenotype; ISO sequence orthology; ISS sequence or structural similarity

Genes annotated directly (7):
- Apcdd1 (adenomatosis polyposis coli down-regulated 1): acts upstream of or within, IDA PMID:22500632
- Arhgef7 (Rho guanine nucleotide exchange factor): involved in, ISO
- Ccl2 (C-C motif chemokine ligand 2): involved in, ISS; ISO
- Ccl3 (C-C motif chemokine ligand 3): involved in, IDA PMID:15155903
- Hexb (hexosaminidase B): involved in, IMP PMID:15155903
- Mmp14 (matrix metallopeptidase 14 (membrane-inserted)): involved in, IEA
- Scrib (scribbled planar cell polarity): involved in, ISO
